negative regulation of macrophage derived foam cell differentiation
Homo sapiens, Gene Ontology annotations

Any process that decreases the rate, frequency or extent of macrophage derived foam cell differentiation. Macrophage derived foam cell differentiation is the process in which a macrophage acquires the specialized features of a foam cell. A foam cell is a type of cell containing lipids in small vacuoles and typically seen in atherosclerotic lesions, as well as other conditions.

Identifier: GO:0010745
Parent terms: is a regulation of macrophage derived foam cell differentiation; is a negative regulation of cell differentiation
Regulates: negatively regulates macrophage derived foam cell differentiation
Aspect: biological process
Evidence codes: IC inferred by curator; IDA direct assay; IEA electronic annotation; IMP mutant phenotype; ISS sequence or structural similarity; TAS traceable author statement

Genes annotated directly (14):
- ABCA1 (ATP binding cassette subfamily A member 1): involved in, TAS PMID:18490524
- ABCA5 (ATP binding cassette subfamily A member 5): involved in, IEA; ISS PMID:20382126
- ABCG1 (ATP binding cassette subfamily G member 1): involved in, TAS PMID:18490524
- ADIPOQ (adiponectin, C1Q and collagen domain containing): involved in, IDA PMID:11222466
- CETP (cholesteryl ester transfer protein): involved in, IC PMID:16670775
- CRP (C-reactive protein): involved in, IDA PMID:18322245
- ITGAV (integrin subunit alpha V): involved in, IMP PMID:15215180
- ITGB3 (integrin subunit beta 3): involved in, IMP PMID:15215180
- MIR130B (microRNA 130b): involved in, IMP (occurs in macrophage) PMID:31512787
- NFKBIA (NFKB inhibitor alpha): involved in, IMP PMID:16938301
- NR1H2 (nuclear receptor subfamily 1 group H member 2): involved in, IC PMID:17693624; IEA
- NR1H3 (nuclear receptor subfamily 1 group H member 3): involved in, IC PMID:17693624; IEA
- PPARA (peroxisome proliferator activated receptor alpha): involved in, IDA PMID:12700342; IDA PMID:19114110
- PPARG (peroxisome proliferator activated receptor gamma): involved in, IDA PMID:12700342; IDA PMID:19114110
